# supercoiled DNA binding

Organism: Mus musculus
Source: Gene Ontology annotations
Aspect: molecular function
Evidence codes: IEA electronic annotation; ISO sequence orthology; ISS sequence or structural similarity

Binding to supercoiled DNA. For example, during replication and transcription, template DNA is negatively supercoiled in the receding downstream DNA and positively supercoiled in the approaching downstream DNA.

Genes annotated directly (6):
- Rps3 (ribosomal protein S3): enables, IEA; ISO
- Hmgb2 (high mobility group box 2): enables, ISS
- Hmgb1 (high mobility group box 1): enables, ISS
- Top1 (topoisomerase (DNA) I): enables, IEA; ISO
- Psip1 (PC4 and SFRS1 interacting protein 1): enables, ISS; ISO
- Top2a (topoisomerase (DNA) II alpha): enables, ISO

Identifier: GO:0097100
Parent terms: is a double-stranded DNA binding
